# endoplasmic reticulum lumen (GO:0005788)

Organism: Danio rerio
Source: FishEnrichr library GO Cellular Component 2018
Set type: genes annotated to a Gene Ontology cellular component

Genes (13):
casq1a casq1b casq2 erlec1 foxred2 hspa13 hspa5 os9 poglut1 poglut2 poglut3 selenof si:ch211-114l13
